# positive regulation of macrophage migration

Organism: Homo sapiens
Source: Harmonizome dataset GO Biological Process Annotations 2023
Set type: biological process
Association: gene-biological process associations from curated gene annotations
Measurement: association by literature curation

Genes (19):
- AKIRIN1 (akirin 1)
- CCL3 (C-C motif chemokine ligand 3)
- CCL5 (C-C motif chemokine ligand 5)
- CMKLR1 (chemerin chemokine-like receptor 1)
- CSF1 (colony stimulating factor 1)
- CSF1R (colony stimulating factor 1 receptor)
- CX3CL1 (C-X3-C motif chemokine ligand 1)
- CXCL17 (C-X-C motif chemokine ligand 17)
- IL34 (interleukin 34)
- MAPK1 (mitogen-activated protein kinase 1)
- MAPK3 (mitogen-activated protein kinase 3)
- MDK (midkine)
- MSTN (myostatin)
- P2RX4 (purinergic receptor P2X 4)
- P2RY12 (purinergic receptor P2Y12)
- PTK2 (protein tyrosine kinase 2)
- RARRES2 (retinoic acid receptor responder 2)
- THBS1 (thrombospondin 1)
- TREM2 (triggering receptor expressed on myeloid cells 2)

Link: http://amigo.geneontology.org/amigo/term/GO_1905523
